Set: A704
Species: Homo sapiens
Database: Harmonizome dataset COSMIC Cell Line Gene CNV Profiles
Description: Human kidney adenocarcinoma cell line, established from a 78 years old male. (BRENDA Tissue and Enzyme Source Ontology, BTO_0004583)
Set type: cell line
Association: gene-cell line associations by copy number variation of gene across cell lines
Measurement: copy number variation by microarray

High copy number (9):
CTAGE15, EPHA1-AS1, LOC154761, CTAGE6, TCAF2, TCAF1, HLA-DRB1, HLA-DRB6, HLA-DRB5

Low copy number (1):
NEGR1-IT1
